Disease: dilated cardiomyopathy 1B
Species: Xenopus tropicalis
Database: Alliance of Genome Resources disease annotations
Description: A dilated cardiomyopathy that has material basis in variation in the chromosome region 9q13.
Identifier: DOID:0110443
Synonyms: CMD1B; CMPD1; familial dilated cardiomyopathy 1; familial hypokinetic dilated cardiomyopathy; FDC1
Parent terms: is a autosomal dominant disease; is a dilated cardiomyopathy
Evidence codes: IEA electronic annotation

Associated genes (1):
- fktn (fukutin): implicated via orthology, IEA based on FKTN (Hsa)
